Organism: Homo sapiens
Source: HGNC gene groups

Members (12):
- ZMYM6 (zinc finger MYM-type containing 6)
- ZBED4
- ZBED8
- GTF2IRD2 (GTF2I repeat domain containing 2)
- ZBED1
- ZBED2
- ZBED3
- ZBED5
- ZBED6
- SCAND3 (SCAN domain containing 3)
- GTF2IRD2B (GTF2I repeat domain containing 2B)
- ZBED11

Gene group: Zinc fingers BED-type (ZBED)
ZBED genes originate from domesticated hAT DNA transposons and encode regulatory proteins of diverse function in vertebrates. The 'BED' zinc finger was named after the domesticated Drosophila BEAF and DREF proteins and has the protein signature, Cx2CxnHx3–5[H/C]. References: PMID:15100712, PMID:10973053, PMID:23533661.
Identifier: HGNC group 64
Parent terms: subgroup of Zinc fingers; subgroup of DNA transposon derived genes
